Organism: Caenorhabditis elegans
Source: Gene Ontology annotations
Aspect: biological process
Evidence codes: IBA biological aspect of ancestor; IEA electronic annotation

Genes annotated directly (6):
- tbca-1 (Tubulin-specific chaperone A): involved in, IEA
- tbcb-1 (Tubulin-specific chaperone B): involved in, IEA
- tbcd-1 (Tubulin-specific chaperone D): involved in, IEA
- coel-1 (Tubulin-specific chaperone cofactor E-like protein): involved in, IBA
- tbce-1 (Tubulin-specific chaperone E): involved in, IBA
- tbcc-1 (C-CAP/cofactor C-like domain-containing protein): involved in, IEA; IBA

GO term: post-chaperonin tubulin folding pathway
Completion of folding of alpha- and beta-tubulin; takes place subsequent to chaperonin-mediated partial folding; mediated by a complex of folding cofactors.
Identifier: GO:0007023
Parent terms: is a tubulin complex assembly
